ZNF525 (zinc finger protein 525)
Homo sapiens, ChEA3 tissue library, all tissues

Content: genes co-expressed with the factor in samples of this tissue

Co-expressed genes (300):
NANOG, ABHD12B, ZFP42, SINHCAF, ZNF761, RP11-433O3.1, GLB1L3, ZNF121, QTRT2, USP44, APELA, ZNF273, USHBP1, TYW5, RPL39L, TRIML2, ZNF320, RP11-364B6.2, SET, ZNF850, AP4S1, BCAS4, ZNF675, MCF2L2, ZNF483,
POLR1HASP, ZNF626, PKD1L2, CCDC150, TRIM71, PDE6A, ZNF554, OR7D2, RPL21P7, ZNF813, DDX10, AASS, TET1, RP11-267J23.1, ZNF101, TCF23, EFCAB3, MYADML, CCDC144CP, ZNF793, ZNF431, EPHA1, HTN1, ZNF385C, ANKRD18CP,
ZNF614, LIN28A, ARHGAP28, ZNF714, OPRM1, DNMT3B, C13orf42, RP11-889L3.1, TERF1, RP5-1000K24.2, MYCBPAP, AP006285.1, AP006285.2, ZNF99, INO80C, PRDM14, ZNF826P, MEIOC, ZNF814, L1TD1, ZNF702P, ZNF716, OLA1P3, RP11-613M5.2, CCDC144BP,
CCDC27, FAM228B, CCDC162P, IGFL4, CCDC169, POU5F1, ZNF281, SPATA6L, CTD-2521M24.4, RP11-353H3.1, ORC3, SLC2A14, ZNF594, HELLS, HHLA1, PIK3C2A, ZGRF1, CFAP69, RP1-182O16.1, CTD-3035D6.1, RPL7P47, RPL21P39, CYB5R5, TMSB10P1, RP11-169L17.3,
ARID3B, NUGGC, RP11-124L9.2, HCAR1, PRDM5, SLC9A4, RPL7P44, CHEK1, CNBD2, ZNF93, ZNF91, AC156455.2, ZNF721, ZNF100, AC016712.1, KCNG4, GTF2IP7, ADAMTS19, FER1L5, XRCC2, ZNF681, ZNF471, SPATA31D4, PACRGL, RPL21P135,
C12orf60, PHC1, FAM217A, ABHD18, ORC2, RP11-307A17.2, JARID2, RPL7P6, ZNF788P, ZNF891, HELB, POLR1G, RP11-681N23.1, ZBTB8B, RPL3P6, MPV17L, VRTN, ZNF233, CTC-451P13.1, TEX35, METTL16, AC005281.1, ASB3, FAM124A, FAM221A,
ZNF674, RP3-461F17.1, ZNF208, RP11-339A7.1, MRPL42, DDX18, RPL7P15, PRDM7, ZNF724, C2orf92, RPL21P33, LDHAL6CP, ZIK1, RP11-153M7.3, DLEU1, ZNF808, AFG2A, RPL7P7, TMEM213, ZNF519, AL645728.1, HLA-L, RP13-585F24.1, ZNF347, RPL3P2,
DCP2, RPL31P28, SF3A3P2, INSL6, CFAP97D1, ZNF426, RP1-40G4P.1, CTD-2554C21.2, ANKRD36BP2, AC010468.1, CCDC90B, CATSPERG, P2RX5-TAX1BP3, ZNF649, CCDC122, FOXL2NB, IZUMO2, ZNF19, SFXN2, BSND, EEF1A1P22, PPIAP21, FAM153CP, ATXN3, ZNF543,
SAG, ZNF549, TADA2A, METTL6, RP11-336N8.3, RP11-2I17.1, PDILT, XPNPEP3, EYS, ADGRD2, LHFPL5, ZNF195, CD24, UGP2, RPL7P32, RP11-646I6.3, CEP152, RPL10P1, ACBD7, FLJ42102, RP11-551L14.4, CTD-2568A17.1, TMEM212, SLC7A3, ESRP1,
GTPBP8, ZNF518A, CA5B, RP3-423B22.5, RP11-10O17.1, TIGD1, RP11-564A8.4, ZSCAN30, RPSAP47, RPL7P20, RPL7P23, RRN3P1, ZNF90, NPFFR1, CRIPTO3, EEF1A1P19, ATP1A4, DPPA4, TRIM73, FAM153B, RP11-19G24.2, ALMS1, TMC7, RPS3AP49, TNFRSF10A,
RP11-454H13.1, ZNF124, STRC, ZC3H11D, RP11-289K10.1, ZNF544, PSMA6P4, RP11-286N22.8, SUZ12P1, PCDHA4, ZBTB24, PMAIP1, HRH4, RPL23AP57, SECISBP2, RP11-44F14.1, MOGAT3, AP000662.9, HTRA4, WNK3, RP11-330L19.2, ZNF738, GCNT2, CCZ1B, UBE2Q2P1,
RP11-367G18.2, CYP27C1, VASH2, EPB41L4A, MTA3, SEPHS1, RPS3AP5, ZFP14, ZNF551, GTF2H2C, ADAMTSL3, RP11-553N16.1, COX18, RPL18AP15, YWHAQP5, FAM218A, POTEC, RPL34P27, RP1-228H13.1, ZNF215, AC073065.3, ABRAXAS1, GPBP1, RPL21P8, OR2T3
